Phenotype: Paroxysmal lethargy
Species: Homo sapiens
Database: Human Phenotype Ontology gene annotations
Description: Repeated episodes of sudden-onset and transient lethargy.
Identifier: HP:0011973
Synonyms: Intermittent lack of energy
Parent terms: is a Lethargy

Genes with this phenotype in their diseases (1):
- SLC2A1 (solute carrier family 2 member 1): encephalopathy due to GLUT1 deficiency (OMIM:606777)
